# GLI1 (GLI family zinc finger 1)

Organism: Homo sapiens
Source: ChIP-Atlas target genes
Method: ChIP-seq peaks within 1 kb of the transcription start site, averaged over public experiments; at most 1,000 genes are listed

Genes ranked by mean peak score (53):
LAMP1, KMT2A, HEXA, WASHC2A, TSR3, GNPTG, WASHC2C, NAGPA, AMDHD2, VPS33A, MCOLN1, NEURL2, CTSA, COMMD4, MARCHF8, BLOC1S1, TRMO, GRN, FLOT1, INO80D, SPATC1L, SYNC, CEP162, ZFX, COMMD9,
SP2, HAGH, FAHD1, PAXBP1, RAE1, SUMF1, RUFY3, ZNF507, SLBP, P4HB, SHH, CDH1, PTCH1, CTBP2, MUC5AC, CAV1, BMI1, PDGFRA, NRP2, PAX7, FOXM1, KIT, KDR, ESRP1, S100A1,
ITIH3, EDNRB, AQP1
